Organism: Mus musculus
Source: miEAA, NPInter mature

microRNAs (37):
mmu-miR-103-3p, mmu-miR-532-5p, mmu-miR-25-3p, mmu-miR-344d-3p, mmu-miR-328-3p, mmu-miR-32-5p, mmu-miR-411-3p, mmu-miR-340-5p, mmu-miR-153-3p, mmu-miR-758-3p, mmu-miR-134-5p, mmu-miR-6395, mmu-miR-6370, mmu-miR-186-5p, mmu-miR-200c-3p, mmu-miR-665-3p, mmu-miR-30a-5p, mmu-miR-378a-3p, mmu-miR-5129-3p, mmu-miR-7220-3p, mmu-miR-429-3p, mmu-miR-199b-5p, mmu-miR-149-5p, mmu-miR-344e-3p, mmu-miR-5127,
mmu-miR-199a-5p, mmu-miR-342-3p, mmu-miR-7b-5p, mmu-miR-379-5p, mmu-miR-382-5p, mmu-miR-369-3p, mmu-miR-367-3p, mmu-miR-92b-3p, mmu-miR-107-3p, mmu-miR-363-3p, mmu-miR-410-3p, mmu-miR-92a-3p

microRNA set: NONMMUG039733
